Organism: Homo sapiens
Source: DSigDB
Evidence: text mining of abstracts

Genes named with it (1):
- CCL28 (C-C motif chemokine ligand 28): PMID 20144131, 22512267, 23114773, 22290955, 21937186

Compound: Anidulafungin
